Gene set: ANHYDROUS TACROLIMUS
Species: Homo sapiens
Database: Harmonizome dataset DGIdb Drug Targets 2026
Link: https://dgidb.org/results?searchType=drug&searchTerms=ANHYDROUS TACROLIMUS
Set type: drug
Association: protein-drug associations by data aggregation and curation
Measurement: association by data aggregation

Genes (31):
- SUMO4 (small ubiquitin like modifier 4)
- SLC7A8 (solute carrier family 7 member 8)
- NFATC4 (nuclear factor of activated T cells 4)
- CAPN10 (calpain 10)
- SULT1E1 (sulfotransferase family 1E member 1)
- GPT (glutamic--pyruvic transaminase)
- ZSCAN25 (zinc finger and SCAN domain containing 25)
- SLC2A2 (solute carrier family 2 member 2)
- GSTM3 (glutathione S-transferase mu 3)
- CYP3A7 (cytochrome P450 family 3 subfamily A member 7)
- CYP2J2 (cytochrome P450 family 2 subfamily J member 2)
- SAG (S-antigen visual arrestin)
- FMO3 (flavin containing dimethylaniline monoxygenase 3)
- FKBP1A (FKBP prolyl isomerase 1A)
- PPP3CA (protein phosphatase 3 catalytic subunit alpha)
- NOD2 (nucleotide binding oligomerization domain containing 2)
- CYP2C8 (cytochrome P450 family 2 subfamily C member 8)
- UGT1A4 (UDP glucuronosyltransferase family 1 member A4)
- SPP1 (secreted phosphoprotein 1)
- CCL17 (C-C motif chemokine ligand 17)
- IL18 (interleukin 18)
- HSD11B1 (hydroxysteroid 11-beta dehydrogenase 1)
- LEP (leptin)
- ITGAL (integrin subunit alpha L)
- KCNJ11 (potassium inwardly rectifying channel subfamily J member 11)
- KCNQ1 (potassium voltage-gated channel subfamily Q member 1)
- TRPM8 (transient receptor potential cation channel subfamily M member 8)
- IL2 (interleukin 2)
- ABCG2 (ATP binding cassette subfamily G member 2 (JR blood group))
- CYP2D6 (cytochrome P450 family 2 subfamily D member 6 (gene/pseudogene))
- AR (androgen receptor)
